Set: MP_ABNORMAL_SPLEEN_MARGINAL_ZONE_MORPHOLOGY
Species: Mus musculus
Database: MSigDB 2026.2.Mm, Mammalian Phenotype Ontology
Description: any structural anomaly of the zone between the red and white pulp of the spleen containing numerous macrophages and lymphocytes, and a rich plexus of sinusoids supplied by white pulp arterioles carrying blood-borne antigens
Exact source: MP:0002362

Members (117):
- Ackr3 (atypical chemokine receptor 3)
- Adgrg3 (adhesion G protein-coupled receptor G3)
- Aire (autoimmune regulator)
- Apoe (apolipoprotein E)
- Arhgef1 (Rho guanine nucleotide exchange factor 1)
- Arid3a (AT-rich interaction domain 3A)
- B3gnt5 (UDP-GlcNAc:betaGal beta-1,3-N-acetylglucosaminyltransferase 5)
- Bach2 (BTB and CNC homology, basic leucine zipper transcription factor 2)
- Bcl10 (B cell leukemia/lymphoma 10)
- Bcl2l11 (BCL2 like 11)
- Bcl3 (B cell leukemia/lymphoma 3)
- Birc3 (baculoviral IAP repeat-containing 3)
- Blnk (B cell linker)
- Card11 (caspase recruitment domain family, member 11)
- Cd22 (CD22 antigen)
- Cd72 (CD72 antigen)
- Cd79a (CD79A antigen (immunoglobulin-associated alpha))
- Cd79b (CD79B antigen)
- Cdh17 (cadherin 17)
- Cdkn2b (cyclin dependent kinase inhibitor 2B)
- Cog6 (component of oligomeric golgi complex 6)
- Cr2 (complement receptor 2)
- Cxcl13 (C-X-C motif chemokine ligand 13)
- Cyld (CYLD lysine 63 deubiquitinase)
- Dlk1 (delta like non-canonical Notch ligand 1)
- Dock10 (dedicator of cytokinesis 10)
- Dock11 (dedicator of cytokinesis 11)
- Dock2 (dedicator of cyto-kinesis 2)
- Dock8 (dedicator of cytokinesis 8)
- Dph6 (diphthamine biosynthesis 6)
- Dtx1 (deltex 1, E3 ubiquitin ligase)
- Eps15 (EGFR pathway substrate 15)
- Fas (Fas cell surface death receptor)
- Fcmr (Fc fragment of IgM receptor)
- Fen1 (flap structure specific endonuclease 1)
- Fli1 (Fli1 proto-oncogene, ETS transcription factor)
- Fnip1 (folliculin interacting protein 1)
- Foxp3 (forkhead box P3)
- Fzd9 (frizzled class receptor 9)
- Gapt (Grb2-binding adaptor, transmembrane)
- Git2 (GIT ArfGAP 2)
- Gm5544 (predicted gene 5544)
- H2-Ab1 (histocompatibility 2, class II antigen A, beta 1)
- Hax1 (HCLS1 associated X-1)
- Ighm (immunoglobulin heavy constant mu)
- Ikzf3 (IKAROS family zinc finger 3)
- Il2rb (interleukin 2 receptor, beta chain)
- Irf8 (interferon regulatory factor 8)
- Kdelr1 (KDEL (Lys-Asp-Glu-Leu) endoplasmic reticulum protein retention receptor 1)
- Lair1 (leukocyte-associated Ig-like receptor 1)
- Lrrc8a (leucine rich repeat containing 8A VRAC subunit A)
- Lta (lymphotoxin A)
- Ltb (lymphotoxin B)
- Ltbr (lymphotoxin B receptor)
- Lyn (Lyn proto-oncogene, Src family tyrosine kinase)
- Magt1 (magnesium transporter 1)
- Malt1 (MALT1 paracaspase)
- Maml1 (mastermind like transcriptional coactivator 1)
- Map3k14 (mitogen-activated protein kinase kinase kinase 14)
- Marco (macrophage receptor with collagenous structure)
- Mfng (MFNG O-fucosylpeptide 3-beta-N-acetylglucosaminyltransferase)
- Mtor (mechanistic target of rapamycin kinase)
- Mybl1 (Myb proto-oncogene like 1)
- Myoz1 (myozenin 1)
- Nedd9 (neural precursor cell expressed, developmentally down-regulated gene 9)
- Nfkb1 (nuclear factor of kappa light polypeptide gene enhancer in B cells 1, p105)
- Nfkb2 (nuclear factor of kappa light polypeptide gene enhancer in B cells 2, p49/p100)
- Nfkbia (nuclear factor of kappa light polypeptide gene enhancer in B cells inhibitor, alpha)
- Nfkbib (nuclear factor of kappa light polypeptide gene enhancer in B cells inhibitor, beta)
- Nfkbid (nuclear factor of kappa light polypeptide gene enhancer in B cells inhibitor, delta)
- Nkx2-3 (NK2 homeobox 3)
- Notch2 (notch 2)
- Npy1r (neuropeptide Y receptor Y1)
- Parp14 (poly (ADP-ribose) polymerase family, member 14)
- Pcsk1 (proprotein convertase subtilisin/kexin type 1)
- Pdia6 (protein disulfide isomerase associated 6)
- Pik3cd (phosphatidylinositol-4,5-bisphosphate 3-kinase catalytic subunit delta)
- Pld4 (phospholipase D family member 4)
- Pnp (purine-nucleoside phosphorylase)
- Prkcd (protein kinase C, delta)
- Prkcz (protein kinase C, zeta)
- Ptpn2 (protein tyrosine phosphatase, non-receptor type 2)
- Ptprj (protein tyrosine phosphatase receptor type J)
- Rela (Rela proto-oncogene, NFKB subunit)
- Rgs1 (regulator of G-protein signaling 1)
- Rhof (ras homolog family member F (in filopodia))
- Rras2 (RAS oncogene related 2)
- S1pr2 (sphingosine-1-phosphate receptor 2)
- Sash3 (SAM and SH3 domain containing 3)
- Sfn (stratifin)
- Sh2b3 (SH2B adaptor protein 3)
- Sh2d3c (SH2 domain containing 3C)
- Sh3bp2 (SH3-domain binding protein 2)
- Sharpin (SHANK-associated RH domain interacting protein)
- Siglec1 (sialic acid binding Ig-like lectin 1, sialoadhesin)
- Son (Son DNA binding protein)
- Sppl2a (signal peptide peptidase like 2A)
- St6gal1 (beta galactoside alpha 2,6 sialyltransferase 1)
- Stk4 (serine/threonine kinase 4)
- Syk (spleen tyrosine kinase)
- Tbrg1 (transforming growth factor beta regulated gene 1)
- Tlr7 (toll-like receptor 7)
- Tlr8 (toll-like receptor 8)
- Tnf (tumor necrosis factor)
- Tnfrsf13b (tumor necrosis factor receptor superfamily, member 13b)
- Tnfrsf13c (tumor necrosis factor receptor superfamily, member 13c)
- Tnfsf11 (tumor necrosis factor (ligand) superfamily, member 11)
- Tnfsf13b (tumor necrosis factor (ligand) superfamily, member 13b)
- Traf3ip2 (TRAF3 interacting protein 2)
- Trex1 (three prime repair exonuclease 1)
- Trp53 (transformation related protein 53)
- Unc93b1 (unc-93 homolog B1, TLR signaling regulator)
- Was (Wiskott-Aldrich syndrome)
- Wbp1l (WW domain binding protein 1 like)
- Wipf1 (WAS/WASL interacting protein family, member 1)
- Zc3h12c (zinc finger CCCH type containing 12C)
- Zeb1 (zinc finger E-box binding homeobox 1)
